# POU1F1 (POU class 1 homeobox 1)

Organism: Homo sapiens
Source: ChEA3 tissue library, ovary
Content: genes co-expressed with the factor in samples of this tissue

Co-expressed genes (300):
RBM17P1, GHC-602D8.2, DDX43P3, AP000647.3, FAM171B, SH3BGR, RP11-272P10.3, MAP2K6, PCDH18, PLA2G3, RP1-232L22__A.1, ZPLD1, UGT3A2, ANO3, MUC15, GJA1, SCG2, AC006026.9, SERPINB12, TRBV26OR9-2, KRT8P25, FSTL5, AC104451.2, RP11-328P23.2, HMGB1P13,
LIPA, TUBB7P, MRPL50P4, ARMCX6, AARD, RIPPLY2, CTB-14A14.2, TMSB4XP1, CTD-2160D9.1, COLGALT2, HOXB9, FGF21, RP11-30P6.1, RP13-140E4.1, PLPP7, AP000619.6, RBM17P4, DDR2, RP11-618M23.1, RPS26P4, ACTG1P22, FOXO1B, PLPPR3, RP11-11A9.1, GPHA2,
MEF2B, CTD-2161E19.1, NCAM2, MSRB3, RP11-746P2.5, RP11-494O16.3, SLC25A21, COL5A2, IGHV3-30, NF1P8, EPHA5, AC073415.2, CFH, LIPG, RBPMS2, RPS4XP3, C2CD4C, BRINP3, SCML2, HGF, CCDC138, RP11-61G24.1, PGPEP1L, HMGB3P18, AC010091.1,
ZDHHC20P1, PCDH9, CTD-2126E3.5, AC008694.2, CBX8, HOXB8, AC009477.7, PDE6H, SP3P, PAX9, GLI1, RP11-34H11.3, SPRY2, RP11-415D17.1, MEIOB, PSAT1, HOXB5, AL355480.3, NKX2-3, RP11-669B18.1, SHISAL2B, PGAM1P4, TEX15, AC243734.1, SNX18P5,
CCR1, HAPLN1, CDC50B, LHX8, RSU1, SPTLC1P2, TEX36, HSD17B14, TERF1P2, MAB21L1, ELOVL4, SLC10A4, HNRNPCP2, RP11-323I15.3, SGCZ, LBX1, ANKRD34A, FBP2, ZAR1, RP11-17M15.2, DKKL1, VMO1, SLIT2, CCR10, SNRPGP4,
TSEN15, TMEFF2, PEBP1P1, CXADRP3, CTC-260E6.2, PWWP2AP1, SSX2IP, GJA3, ARHGAP19, RP11-763B22.11, MTND4P24, TBX2, FIBIN, CDC42EP5, AADACP1, FZD8, SUMO2P20, SIX1, CETN4P, DASS-397D15.4, NR0B1, HBQ1, HTR2B, MYL9, CNNM1,
KAZALD1, UTF1, ABCD2, RP11-485O14.1, RP11-895M11.2, SLC44A1, LLNLF-173C4.2, RP4-706A16.3, SERPINF1, CCND2, HNRNPA1P71, PCK2, RNASEH1P1, RP11-778J16.2, UQCRFS1P3, SCAND3P1, RPL35P6, CCT8, SALL4, NES, RP11-404K5.1, LINC00265-3P, CORIN, HNRNPA1P55, RP11-776K3.1,
ITPRIPL1, HTR1F, MAB21L2, NME4, RP1-85D24.3, CBX3P7, ZSWIM2, PRSS3P4, ACTA2, STMN1P2, UBTFL10, PCYT1B, AC087350.1, BRWD1P2, PHGDH, GFY, RP11-1E1.2, ARMC9, JAM3, LIN28B, TOMM20P4, HSF2, SLC2A12, TENT2, CYSLTR2,
SMIM45, ATP2B1, COX7A2P1, SESN2, CTC-398G3.2, POGLUT3, ANKRD6, ZNF467, CPT1C, HNRNPA1P4, NR2F1, NELL2, FAM27B, FOXN4, MMP10, EPOP, CNTNAP1, RP11-22K10.1, NANOGP8, RP11-677M14.5, STAU2, CUBN, SYPL2, MSX2P1, EIF3LP2,
RP11-746P2.3, DIRAS1, PTH2, OR5AK4P, ITGAV, HOXB6, LRPPRC, RP11-810K23.10, CYP51A1P1, ADAM11, CXXC4, NUTF2P6, FREM2, CTF1, LOC102724560, CCDC8, RP11-64D22.5, HOXC10, MMRN1, HNRNPABP1, CHD1L, RP11-360D2.2, CALHM4, GCG, RP11-157L3.6,
RNASEH1P2, ARMCX4, SLC18B1, RPL36AP26, LATS2, HOXC6, AP4E1, TYRP1, CLIC4P2, SLC25A35, GNG8, RPSAP63, FERMT2, RTN2, RP11-12A20.13, TMSB4XP8, RP11-1059L18.1, CHMP2B, MAPK12, NPAS4, AARS1, SUMO1P2, RPL23AP47, VN1R46P, RBFOX2,
SINHCAFP2, HNRNPA1P8, DUX4L37, ISL2, WDR75, RDH10, LMNB1, CYCSP34, RP11-152F13.10, RP11-262H14.11, RP11-290L7.3, ATP8B2, LONP1, PRR35, RPL9P28, TMUB1, HNRNPA1P67, TUBBP5, SNRPCP16, AC055876.1, TWF1P1, RPS23P2, HNRNPU, CGB7, RP11-589M4.4
